microRNA set: GO0061038 uterus morphogenesis
Species: Mus musculus
Database: miEAA, miRWalk GO mature

microRNAs (1):
mmu-miR-758-3p
